NEUROG1 (neurogenin 1)
Homo sapiens, ChEA3 tissue library, osteoblast

Content: genes co-expressed with the factor in samples of this tissue

Co-expressed genes (300):
OR4D1, REXO1L12P, OPN1LW, ADIG, ACTL6B, BPIFB4, AC073465.2, FLT3, FBXW10, CABP1, CDH16, GOLGA6D, TTLL8, ADAM18, NDP, MUC17, AHCYP5, CKBP1, DDX39AP1, LA16C-60G3.7, TINCR, OR51C1, OR2Y1, RP11-536C10.14, AC068042.1,
FAM166AP5, IFNWP15, IGHV3-73, KLF3P2, KRTAP10-10, NANOGP2, NDUFB9P3, OR10H1, OR4L1, OR8A2P, RP11-453O22.1, RP11-521P1.1, RP4-614C10.5, ZFYVE9P1, TRIM40, RP11-8P13.1, ADRA1A, KRTAP19-2, RP11-185O21.1, RP11-96J19.4, RP11-983G14.5, SSX8P, MUC22, ACTRT1, FFAR3,
CST9L, KRT18P67, BSNDP4, IGLV4-3, IL9RP2, KRTAP10-1, OR51G1, DYDC1, AC026150.6, KIR2DL4, MUC16, GPR32, OR7E41P, OR8B2, RP11-560A7.1, RP11-822E23.5, CEACAM18, PRR20C, VCX3A, CNN2P3, KRTAP12-1, TMC8, OR10H2, PRR20A, PRR20B,
PRR20D, PRR20E, SALL4P2, NIFKP8, AC092568.1, FAM32BP, CH17-53B9.4, RP11-22N12.2, HMHB1, CD3D, CCDC27, CDK5P1, OR7E25P, VN2R3P, OR2Z1, IGHE, OTOP3, CTB-88F18.2, CTB-52I2.3, OR56A4, TCP11X2, GOLGA6L22, PPP1R26P4, GH1, DNAH9,
RP11-223J15.2, HM190170.1, PGBP, CHRNB4, SIGLEC20P, GPR142, ABC7-481722F1.1, AC004006.2, AC005626.3, AC007568.1, AC011233.2, AC068831.12, AC073143.1, AC093698.4, AC104843.4, AC130464.1, AF003529.2, AF238378.7, AGGF1P7, AL133247.3, AL591704.9, AP000350.7, AP000648.6, APOBEC1, ARL2BPP7,
BIRC8, BNIP3P31, C1QBPP1, CARTPT, CCT4P1, CEACAM4, CH17-118O6.4, CLEC6A, CLRN2, CTA-150C2.20, CTB-23I7.2, CTBP2P1, CTC-360J11.6, CTC-447K7.1, CTC-499B15.1, CTD-2017D15.1, CTD-2151A2.3, CTD-2267G17.2, CTD-2355J17.2, CTHRC1P1, CUL4AP1, CYCSP44, CYP2AC1P, CYP4F10P, DEFA4,
DEFB121, EIF5P2, EXOGP1, FGF3, FXYD6P2, GAPDHP26, GHC-1077H7.2, MAS1LP2, GS1-164F24.1, GS1-388B5.6, GS1-466O4.2, GU182343.1, GU182353.1, HIGD1AP15, HINT2P1, H2BC1, H2BC2P, HMGB1P15, HMGB1P32, HMGN2P21, HNRNPMP2, HOMER2P2, HSPA8P17, HSPE1P24, IGHEP1,
IGHV1-24, IGHV3-20, IGHV3-36, IGHV3-71, IGHV7-27, IGHVII-44-2, IGHVII-60-1, IGHVIII-2-1, IGKV1D-16, IGKV2-19, IGKV2-38, IGKV2D-29, IGKV2OR2-2, IGKV2OR2-7, IGKV2OR2-7D, IGKV2OR2-8, IGKV3-31, IGKV3D-11, IGKV3D-25, IGKV3OR2-5, IGKV5-2, IGKV6D-41, IGLJ5, IGLV3-13, IGLV3-24,
IGLV3-30, IGLV3-31, IGLV7-35, JKAMPP1, KB-1247B1.1, KRT128P, KRTAP10-13P, KRTAP21-3, KRTAP24-1, KRTAP5-14P, KSR1P1, LARP7P4, LCE1A, LIPT1P1, LL0XNC01-177E8.2, LL22NC03-23C6.15, LL22NC03-48A11.14, LSM6P2, LYPLA1P1, MAGEB16, MAGEB5, MAS1L, MED28P8, MTCO1P17, MTCO2P5,
MTND2P23, MTND3P9, NIP7P1, NIPA2P2, NUP58P1, OR10D4P, OR10H4, OR10S1, OR12D1, OR13C8, OR1D5, OR1S1, OR2H5P, OR4A46P, OR4C9P, OR4E2, OR51F3P, OR52N5, OR5AR1, OR5G4P, OR5M14P, OR5T2, OR6C3, OR6C6, OR6C68,
OR6C71P, OR6K2, OR6P1, OR7E10P, OR7E140P, OR8C1P, OR8I4P, OR9G2P, OR9I1, OR9K1P, OR9R1P, PABPC1L2B, PCNAP4, PEBP1P3, PGLYRP3, PIGCP2, PRAMEF32P, PRAMEF5, PRM2, PSMB7P1, PYY3, RAB28P2, RAC1P7, RAET1M, RBM43P1,
RD3L, RNASE12, RP1-106C24.1, RP1-127L4.10, RP1-13D10.5, RP1-154J13.3, RP1-203C2.4, RP1-20I3.3, RP1-232L24.5, RP1-253B10.2, RP1-298M8.1, RP1-85D24.2, RP11-1137G4.4, RP11-118M12.2, RP11-1267H10.3, RP11-1315F8.2, RP11-133L14.2, RP11-143N13.3, RP11-146P2.1, RP11-167P23.4, RP11-169E6.3, RP11-170L9.1, RP11-184C23.1, RP11-186O14.7, RP11-213N20.1
